PMC2784807__F3
Homo sapiens, Harmonizome dataset PFOCR Pathway Figure Associations 2023

Cyclin-dependent kinase (CDK) 5 (A) and Insulin-like growth factor (IGF)-1 signaling pathways (B) among 2,102 differentially expressed genes due to intramammary infection with Streptococcus uberis (Pathway Figure Optical Character Recognition, )

Study: PMC2784807
Link: https://pfocr.wikipathways.org/figures/PMC2784807__F3.html
Set type: pathway

Genes (8):
APP, ATR, IGF1, IGF1R, LPP, NGF, PAK1, PIGL
